Gene list: RARG
Organism: Homo sapiens
Source: Harmonizome dataset ChEA Transcription Factor Targets
Set type: transcription factor
Association: target gene-transcription factor associations from low-throughput or high-throughput transcription factor functional studies
Measurement: association by data aggregation
retinoic acid receptor, gamma. This gene encodes a retinoic acid receptor that belongs to the nuclear hormone receptor family. Retinoic acid receptors (RARs) act as ligand-dependent transcriptional regulators. When bound to ligands, RARs activate transcription by binding as heterodimers to the retinoic acid response elements (RARE) found in the promoter regions of the target genes. In their unbound form, RARs repress transcription of their target genes. RARs are involved in various biological processes, including limb bud development, skeletal growth, and matrix homeostasis. Alternatively spliced transcript variants encoding different isoforms have been found for this gene. [provided by RefSeq, Aug 2011] (NCBI Entrez Gene Database, 5916)
Link: http://www.ncbi.nlm.nih.gov/gene/5916

Genes (364):
PLEKHB1, DPYSL3, INPPL1, STUB1, OSBPL3, ZNF474, RPL19, RUFY1, HMGA1, RILP, GPAT3, DHRS3, HOXA13, NEK2, ATP11A, LTBP1, CALU, LRP1, PDLIM7, ESD, USP6NL, HIF1AN, AMPD2, RNF5, MAP2K5,
SPART, ZBP1, FAM20A, TCIRG1, MMAA, MLLT6, RPL10A, STK11, BHLHE40, TCP11L2, EVX2, RRP1B, SPTBN1, PIGY, CTNS, EMP1, AHCTF1, CTSD, PITX1, SHPK, RARG, CP, PMM2, RNF139, RAB30,
DMP1, CPSF4, CARD10, CYB5R5, RHOBTB3, NDUFS8, NCK2, TRAF3IP2, DUSP1, CA12, MED9, SSTR4, TNFRSF12A, PDLIM2, DBNDD1, MRPL34, PLA2G6, PTTG1IP, NID1, NUPR1, CEP95, MIDN, PICK1, BCL2L11, JUNB,
F11R, BTN1A1, NVL, ATXN2, REX1BD, DDX5, AOX1, AVPI1, HOXD12, DPH5, OTUD5, CALR, SPSB2, CHMP1A, IRF2BPL, PITPNM2, TNRC18, HOXD13, ARSA, FAIM2, FSCN1, FUT2BP, MBNL1, PHYHD1, PITPNC1,
VEGFA, ALKBH7, FUBP1, RND3, PRX, SYT8, TPM2, CCDC124, TNFSF13, PIDD1, TGIF2, ZNF319, CCND1, TAGLN2, EPS8L2, CCN2, CTTN, COL1A1, TCTN1, PIK3R2, DUSP6, GDE1, FGFR2, GPR146, TMEM179,
PPM1L, MATN3, KIF5B, IFRD1, FURIN, ME3, IFI27L1, CNTD1, RHOC, H1-10, SKIL, EFNA1, RRAS, LOXL1, RILPL2, IL1RN, IFFO2, SRC, SERINC5, OSR1, ANXA1, HOOK2, LNX2, GPRC5A, WNK4,
ZNF438, AEBP1, MRGPRF, PPL, FTL, FAM107B, RPL3L, DOK4, CERS2, OSBPL2, PARK7, ROCK2, ABCB8, H1-2, AQP5, LAMC1, CSDC2, DRC4, NBL1, PARP3, PLSCR2, SLC39A13, SLC25A28, RB1CC1, SPATA33,
FN1, NRP1, MAPK13, ADO, OLFML2A, ARHGEF19, LIPE, TIRAP, KITLG, NR1D1, NDUFB10, CACNB1, PDLIM4, UCK1, PKN1, USP44, SHC1, CFL2, INMT, PIGT, FSTL1, ADD3, H2BC14, FIGN, CCP110,
METRN, TNS2, RLIM, G6PD, BLNK, SLC25A51, LCTL, POLR3H, RHOQ, DUSP4, CEBPB, OGN, IDH3B, WNT10B, ANKRD24, FBLN2, DGAT1, RIN2, PDGFD, IDO2, SYNE3, ST3GAL3, PALMD, COQ10B, TNFRSF11B,
MRPL37, GSR, IL34, CDKN2D, YAP1, PLCD3, TNFRSF9, PGPEP1, SIRT6, BAALC, SUN2, LOXL2, FCHO2, COA3, CAVIN4, AGPAT1, RFX1, CAPN5, SLC25A24, DST, TOP2B, FGF18, RAMP2, BSG, SLC35D1,
NDFIP1, NRN1, TPST2, DDIT3, PSMD12, GDPD5, ARF4, ALDH3A1, MBD6, ITIH2, WNT1, PLAGL2, SQSTM1, TGFB3, JRK, DENND2B, HGFAC, TMEM127, MMP2, DNM1, TUBB6, DDX24, RHOBTB2, S100A8, ANXA9,
ECHDC3, SLURP1, GAS2, RESF1, TRIM16, CLNK, CLPP, CTSB, USPL1, EREG, PSCA, EPHB2, CTBP2, RCBTB2, DRC8, SLC25A4, CRABP2, INF2, PRSS30P, LSP1, C1QTNF1, OXNAD1, SULF1, WWTR1, DPP9,
S100A4, HOXA10, RHOD, PCOLCE, DMWD, RHOF, FTH1, MAST2, CLEC9A, GABARAPL1, SGK1, COXFA4, RPL13A, GJB4, GDF15, PRSS22, LTBP3, ALS2CL, CPA1, NDUFB8, PEX2, UBE2C, OMP, S100A3, NID2,
PKM, SNTB2, ITGBL1, THRSP, PRSS8, KLHL24, DEDD, SMAD6, TSPAN9, TRMT61A, HPDL, SH3BP1, GLIS2, HHATL, ACADM, DUSP14, MSLN, TYK2, CNIH4, SAT1, CAPNS1, DNAJC17, ZNRF2, PCNX4, UBXN8,
PTPRS, GJB5, AP2A2, GRIK5, DMPK, NUDT6, CHKA, CLCF1, ZNF574, TM4SF1, TIMP3, AOC2, SNRNP35, RARB
